Organism: Homo sapiens
Source: CellMarker 2.0
Tissue: Large intestine
Condition: normal

Marker genes (60):
- GOLT1A (golgi transport 1A): single-cell sequencing (PMID 29802404)
- FOXD2-AS1 (FOXD2 adjacent opposite strand RNA 1): single-cell sequencing (PMID 29802404)
- RNF157 (ring finger protein 157): single-cell sequencing (PMID 29802404)
- ADH1C (alcohol dehydrogenase 1C (class I), gamma polypeptide): single-cell sequencing (PMID 29802404)
- PLEKHH1 (pleckstrin homology, MyTH4 and FERM domain containing H1): single-cell sequencing (PMID 29802404)
- C6orf136 (chromosome 6 open reading frame 136): single-cell sequencing (PMID 29802404)
- PKP2 (plakophilin 2): single-cell sequencing (PMID 29802404)
- ARSL (arylsulfatase L): reported as ARSE; single-cell sequencing (PMID 29802404)
- GATA6-AS1 (GATA6 antisense RNA 1): single-cell sequencing (PMID 29802404)
- EFNA3 (ephrin A3): single-cell sequencing (PMID 29802404)
- CPA6 (carboxypeptidase A6): single-cell sequencing (PMID 29802404)
- CHMP4C (charged multivesicular body protein 4C): single-cell sequencing (PMID 29802404)
- SULT1B1 (sulfotransferase family 1B member 1): single-cell sequencing (PMID 29802404)
- ACAD10 (acyl-CoA dehydrogenase family member 10): single-cell sequencing (PMID 29802404)
- NHERF4 (NHERF family PDZ scaffold protein 4): single-cell sequencing (PMID 29802404)
- ATP10B (ATPase phospholipid transporting 10B (putative)): single-cell sequencing (PMID 29802404)
- LIPG (lipase G, endothelial type): single-cell sequencing (PMID 29802404)
- URB1-DT (URB1 divergent transcript): single-cell sequencing (PMID 29802404)
- F2RL1 (F2R like trypsin receptor 1): single-cell sequencing (PMID 29802404)
- CFTR (CF transmembrane conductance regulator): single-cell sequencing (PMID 29802404)
- PPP1R1B (protein phosphatase 1 regulatory inhibitor subunit 1B): single-cell sequencing (PMID 29802404)
- GDF15 (growth differentiation factor 15): single-cell sequencing (PMID 29802404)
- PTGDR (prostaglandin D2 receptor): single-cell sequencing (PMID 29802404)
- TAF4B (TATA-box binding protein associated factor 4b): single-cell sequencing (PMID 29802404)
- SLC27A2 (solute carrier family 27 member 2): single-cell sequencing (PMID 29802404)
- TSPAN8 (tetraspanin 8): single-cell sequencing (PMID 29802404)
- MYOM3 (myomesin 3): single-cell sequencing (PMID 29802404)
- PLAGL2 (PLAG1 like zinc finger 2): single-cell sequencing (PMID 29802404)
- DDC (dopa decarboxylase): single-cell sequencing (PMID 29802404)
- CLDN15 (claudin 15): single-cell sequencing (PMID 29802404)
- CDCA7 (cell division cycle associated 7): single-cell sequencing (PMID 29802404)
- HSD17B2 (hydroxysteroid 17-beta dehydrogenase 2): single-cell sequencing (PMID 29802404)
- LEFTY1 (left-right determination factor 1): single-cell sequencing (PMID 29802404)
- ACVR1C (activin A receptor type 1C): single-cell sequencing (PMID 29802404)
- GJB2 (gap junction protein beta 2): single-cell sequencing (PMID 29802404)
- CHP2 (calcineurin like EF-hand protein 2): single-cell sequencing (PMID 29802404)
- HNF1A (HNF1 homeobox A): single-cell sequencing (PMID 29802404)
- SLPI (secretory leukocyte peptidase inhibitor): single-cell sequencing (PMID 29802404)
- LHFPL3-AS2 (LHFPL3 antisense RNA 2): single-cell sequencing (PMID 29802404)
- SCAND3 (SCAN domain containing 3): single-cell sequencing (PMID 29802404)
- TMEM171 (transmembrane protein 171): single-cell sequencing (PMID 29802404)
- RNF186 (ring finger protein 186): single-cell sequencing (PMID 29802404)
- C16orf89 (chromosome 16 open reading frame 89): single-cell sequencing (PMID 29802404)
- RGMB (repulsive guidance molecule BMP co-receptor b): single-cell sequencing (PMID 29802404)
- ITPKC (inositol-trisphosphate 3-kinase C): single-cell sequencing (PMID 29802404)
- LY6G6D (lymphocyte antigen 6 family member G6D): single-cell sequencing (PMID 29802404)
- EVPL (envoplakin): single-cell sequencing (PMID 29802404)
- LGR5 (leucine rich repeat containing G protein-coupled receptor 5): single-cell sequencing (PMID 29802404)
- SFN (stratifin): single-cell sequencing (PMID 29802404)
- MGST1 (microsomal glutathione S-transferase 1): single-cell sequencing (PMID 29802404)
- SOX9 (SRY-box transcription factor 9): single-cell sequencing (PMID 29802404)
- ZNF296 (zinc finger protein 296): single-cell sequencing (PMID 29802404)
- CLDN2 (claudin 2): single-cell sequencing (PMID 29802404)
- PCSK9 (proprotein convertase subtilisin/kexin type 9): single-cell sequencing (PMID 29802404)
- NOX1 (NADPH oxidase 1): single-cell sequencing (PMID 29802404)
- GJB1 (gap junction protein beta 1): single-cell sequencing (PMID 29802404)
- OLFM4 (olfactomedin 4): single-cell sequencing (PMID 29802404)
- DAPK2 (death associated protein kinase 2): single-cell sequencing (PMID 29802404)
- GPX2 (glutathione peroxidase 2): single-cell sequencing (PMID 29802404)
- SLC38A4 (solute carrier family 38 member 4): single-cell sequencing (PMID 29802404)

Cell type: LGR5+ stem cell, Large intestine
Cell Ontology: CL:0000034
Papers: Tracing the temporal-spatial transcriptome landscapes of the human fetal digestive tract using single-cell RNA-sequencing. Nature cell biology 2018 (PMID 29802404)
